MP:0006319 abnormal epididymal fat pad morphology
Mus musculus, Enrichr library MGI Mammalian Phenotype 2017

Set type: genes associated with a phenotype

Genes (27):
Adrb2, Agtr2, Apoe, Brs3, Bscl2, Cbl, CCL13, Cebpd, Dnm3os, Hsd11b1, Klf3, Lep, Lepr, Lgr4, Lpin1, Ncoa3, Pparg, Prdx3, Prxl2a, Ptpn11, Pttg1, Serpine1, Sra1, Trib1, Trp53inp1,
Ucp3, Unc5c
